Organism: Danio rerio
Source: Alliance of Genome Resources disease annotations
Evidence codes: IEA electronic annotation

Associated genes (1):
- clcn6 (Cl-/H+ antiporter 6): implicated via orthology, IEA based on CLCN6 (Hsa)

Disease: neuronal ceroid lipofuscinosis 15
A neuronal ceroid lipofuscinosis that is characterized by severe global developmental delay apparent in infancy or early childhood and that has material basis in heterozygous mutation in the CLCN6 gene on chromosome 1p36.
Identifier: DOID:0061189
Synonyms: childhood-onset neurodegeneration with hypotonia, respiratory insufficiency and brain imaging abnormalities; CLCN6-related condition; CLN15; CONRIBA
Parent terms: is a autosomal dominant disease; is a respiratory failure; is a neuronal ceroid lipofuscinosis; is a eating disorder; is a Neurodevelopmental Disorders; is a Muscle Hypotonia
